Organism: Rattus norvegicus
Source: Gene Ontology annotations
Aspect: biological process
Evidence codes: IBA biological aspect of ancestor; IEA electronic annotation; ISO sequence orthology; ISS sequence or structural similarity

Genes annotated directly (16):
- Dnah12 (dynein, axonemal, heavy chain 12): involved in, IBA
- Yif1b (Yip1 interacting factor homolog B, membrane trafficking protein): involved in, ISS; ISO
- Lrrc46 (leucine rich repeat containing 46): acts upstream of or within, ISO | involved in, ISS; ISO
- Dnhd1 (dynein heavy chain domain 1): involved in, IBA; IEA; ISO
- Cfap61 (cilia and flagella associated protein 61): acts upstream of or within, ISO | involved in, IBA; ISO
- Ift81 (intraflagellar transport 81): involved in, ISS; ISO
- Pfn4 (profilin family, member 4): involved in, ISS; IEA; ISO
- Cfap54 (cilia and flagella associated protein 54): involved in, IEA; ISO
- Rsph6a (radial spoke head 6 homolog A): involved in, IEA; ISO
- Mycbpap (Mycbp associated protein): involved in, ISS; ISO
- Dnali1 (dynein, axonemal, light intermediate chain 1): involved in, ISS; IEA; ISO
- Cfap70 (cilia and flagella associated protein 70): acts upstream of or within, ISO | involved in, ISO
- Ccdc146 (coiled-coil domain containing 146): acts upstream of or within, ISO | involved in, ISS; IEA; ISO
- Dnah7 (dynein, axonemal, heavy chain 7): involved in, IBA
- Ccdc181 (coiled-coil domain containing 181): involved in, ISS; IEA; ISO
- Cfap58 (cilia and flagella associated protein 58): involved in, IEA; ISO

Genes annotated directly: involved in, ISO (4):
Ccdc38, Cfap53, Dzip1, Nsun7

Genes annotated directly: acts upstream of or within, ISO (14):
Bbs4, Cabcoco1, Ccdc159, Ccdc183, Cep128, Cep70, Cep78, Cfap119, Cfap206, Cfap57, Drc1, Iqcn, Pdcl2, Poc1b

Further genes annotated to more specific terms (38):
Armc12, Armc2, Bbof1, Bbs2, Ccdc188, Cep131, Cfap157, Cfap20, Cfap43, Cfap44, Cfap47, Cfap65, Cfap69, Cfap97d1, Dnah1, Dnah3, Drc7, Drc9, Fsip2, Gk2, Ift88, Klc3, Meig1, Misfa, Mns1,
Neurl1, Pla2g3, Spag16, Spag6l, Spef2, Tbc1d21, Tpgs1, Ttc12, Ttll1, Ttll5, Ube2b, Vdac3, Zmynd12

GO term: sperm flagellum assembly
The assembly and organization of the sperm flagellum, the microtubule-based axoneme and associated structures that are part of a sperm flagellum (or cilium).
Identifier: GO:0120316
Parent terms: is a developmental process involved in reproduction; is a motile cilium assembly; part of spermatid development; part of flagellated sperm motility
Child terms with annotated genes: sperm axoneme assembly (37); sperm mitochondrial sheath assembly (11)
